Disease: mosaic variegated aneuploidy syndrome
Species: Saccharomyces cerevisiae S288C
Database: Alliance of Genome Resources disease annotations
Description: A syndrome that is characterized by cell mosaicism where at least one-quarter of cells have an abnormal number of chromosomes.
Identifier: DOID:0080688
Synonyms: mosaic variegated aneuplody microcephaly syndrome; mosaic variegated aneuploidy syndromes; Warburton-Anyane-Yeboa Syndrome
Parent terms: is a chromosomal disease; is a intellectual disability; is a microcephaly; is a syndrome
Child terms with annotated genes: mosaic variegated aneuploidy syndrome 7 with inflammation and tumor predisposition (1); mosaic variegated aneuploidy syndrome 1 (1); mosaic variegated aneuploidy syndrome 3 (1)
Evidence codes: IEA electronic annotation

Associated genes (1):
- SMC5 (DNA repair ATPase SMC5): implicated via orthology, IEA based on SMC5 (Hsa)

Further genes annotated to more specific terms (3):
- PCH2 (Pch2p)
- MAD3 (Mad3p)
- MAD1 (coiled-coil domain-containing protein MAD1)
